# heparin proteoglycan biosynthetic process

Organism: Mus musculus
Source: Gene Ontology annotations
Aspect: biological process
Evidence codes: IDA direct assay; IEA electronic annotation; IGI genetic interaction; IMP mutant phenotype; ISO sequence orthology

The chemical reactions and pathways resulting in the formation of heparin proteoglycans, which consist of a core protein linked to a heparin glycosaminoglycan. The heparin chain is composed of the repeating disaccharide unit beta-(1,4)-N-acetyl-D-glucosamine-alpha-(1,4)-hexuronic acid, the former being either sulfated or deacetylated on its amino group as well as sulfated on one of its hydroxyl groups, and the latter being a mixture of sulfated and nonsulfated D-glucuronic and L-iduronic acids. Heparin is similar to heparan sulfate but it contains more N-sulfate and O-sulfate groups. Heparin chains are covalently linked to serine/threonine residues (O-linked) of the core protein via a tetrasaccharide linker sequence (xylose-galactose-galactose-glucuronate).

Genes annotated directly (6):
- Ext2 (exostosin glycosyltransferase 2): acts upstream of or within, IGI with Ext1 PMID:21310272
- Ext1 (exostosin glycosyltransferase 1): acts upstream of or within, IMP PMID:21148566; IGI with Ext2 PMID:21310272 | acts upstream of or within positive effect, IMP PMID:10926768; IMP PMID:15161920; IMP PMID:15177029; IMP PMID:18480751
- Slc10a7 (solute carrier family 10 (sodium/bile acid cotransporter family), member 7): involved in, IMP PMID:30082715; IEA; ISO
- Xylt2 (xylosyltransferase II): acts upstream of or within, IMP PMID:17517600
- Angpt1 (angiopoietin 1): involved in, IEA; ISO
- Glce (glucuronyl C5-epimerase): involved in, IDA PMID:11279150; IEA

Genes annotated directly: involved in, IEA (4):
Ndst3, Ndst2, Ndst4, Ndst1

Identifier: GO:0030210
Synonyms: heparin anabolism; heparin biosynthesis; heparin formation; heparin synthesis
Parent terms: is a heparin proteoglycan metabolic process; is a protein O-linked glycosylation via xylose
